Organism: Homo sapiens
Source: Enrichr library Rare Diseases AutoRIF ARCHS4 Predictions
Set type: genes associated with a disease
Resource: https://amp.pharm.mssm.edu/geneshot/

Genes (200):
ADAMTSL3, ADGB, ADGRA3, ADGRL2, AFDN, AFF4, ALDH7A1, ALMS1, AMOTL1, ANTXR1, AOPEP, APBB2, ARHGAP28, ARHGAP35, ARHGAP5, ARHGEF12, ARMC9, ASB3, ASTN2, ATP9B, ATXN3, B4GALNT2, BLOC1S6, BMPR1A, BMPR2,
CC2D2A, CCDC125, CCDC14, CCDC30, CCDC40, CDH11, CDH2, CDON, CFAP54, CFAP69, CHD7, CLN5, CLOCK, COL12A1, COL4A5, COL5A2, CPLANE1, DDR2, DENND2B, DGKH, DLG5, DNAH11, DNAH6, DNAH7, DNAJC10,
DNAL1, DNALI1, DNM1P51, DOCK1, DOCK7, DST, DYNC2H1, DZIP1L, EFCAB6, EFHC1, EIF4G3, EML1, ENAH, EPB41L4A, ERC1, ERVW-1, EVC, EXT1, FAM228B, FAM241A, FAT4, FBXL7, FBXO15, FER, FERMT2,
FKBP10, FKBP9, FLRT2, FMN2, FRK, FRMD6, FSIP2, FSTL1, FTO, GAS1, GLI3, GPX8, HACD3, HTN1, HYDIN, IFT81, IL17RD, INTU, KATNAL1, KCNE4, KIAA1328, KIRREL1, LAMB2, LAMC1, LPP,
LRP6, MACF1, MAGI1, MBD5, MGA, MID1, MIPOL1, MORC4, MPDZ, MTCL2, MTRFR, MXRA7, MYH10, NAV2, NCKAP1, NEDD4, NEO1, NF1, NFATC4, NOPCHAP1, ODAD2, ODF2L, PARVA, PCM1, PCNX4,
PEAK1, PIK3C2A, PLEKHA5, POGZ, PRSS12, PTK2, PTK7, PTPN13, PTPN14, PTPN21, PTPRG, PTPRK, PTPRS, PXDN, RABGAP1, RAI14, RASEF, RASSF8, RCN1, RECK, REV3L, RP11-124L9.2, RPAP2, SACS, SBF2,
SDK1, SEPTIN10, SEPTIN11, SFT2D2, SH3BP4, SHISA9, SHROOM3, SLIT2, SLIT3, SMAD2, SMAD5, SNTB2, SRD5A1, STARD9, STK33, SYNE2, TANC1, TANC2, TAOK1, TCTN1, TEAD1, TENM3, TENM4, TEX9, TIGD1,
TJP1, TMEM212, TMEM231, TMEM45A, TMEM47, TOGARAM2, TRIO, TUSC3, UGGT2, VGLL3, WDFY3, WDPCP, WDR19, WTIP, XRCC2, YAP1, YLPM1, ZC3H11D, ZNF37A, ZNF445, ZNF462, ZNF471, ZNF532, ZNF621, ZNF704

Gene list: Polydactyly postaxial
